Organism: Gallus gallus
Source: Gene Ontology annotations
Aspect: molecular function
Evidence codes: IEA electronic annotation

Genes annotated directly (1):
- METTL7A (methyltransferase like 7A): enables, IEA

GO term: thiol S-methyltransferase activity
Catalysis of the reaction: S-adenosyl-L-methionine + a thiol = S-adenosyl-L-homocysteine + a thioether.
Identifier: GO:0018708
Parent terms: is a S-methyltransferase activity; is a S-adenosylmethionine-dependent methyltransferase activity
